Organism: Mus musculus
Source: miEAA, miRTarBase mature

microRNAs (1):
mmu-miR-125b-5p

microRNA set: Tor2a
